terminal web
Rattus norvegicus, Gene Ontology annotations

An actin-rich cytoskeletal network located beneath the microvilli of the apical plasma membrane of polarized epithelial cells. In addition to actin filaments, the terminal web may contain actin-binding proteins, myosin motor proteins, and intermediate filaments. The terminal web can function as a contractile structure that influences the spatial distribution of microvilli as well as the development and morphogenesis of tissues containing polarized epithelial cells.

Identifier: GO:1990357
Parent terms: is a cortical actin cytoskeleton
Aspect: cellular component
Evidence codes: IDA direct assay; IEA electronic annotation; ISO sequence orthology; ISS sequence or structural similarity

Genes annotated directly (4):
- Hfe (homeostatic iron regulator): located in, IDA PMID:16208485
- Vcl (vinculin): located in, ISS
- Pls1 (plastin 1): located in, ISO
- Krt19 (keratin 19): located in, IEA; ISO
